# cytosol (GO:0005829)

Organism: Caenorhabditis elegans
Source: WormEnrichr library GO Cellular Component 2018
Set type: genes annotated to a Gene Ontology cellular component

Genes (329):
pinn-1, pkc-2, dnj-11, Y47G6A.18, csn-4, erfa-1, glp-4, oma-1, C45G9.2, paf-1, C17D12.3, usp28, F54H12.2, gla-3, hsb-1, rsd-2, gld-1, W04G5.5, dsh-1, pie-1, dnj-13, F19G12.2, guk-1, vars-1, F53F1.2,
ipla-1, rde-2, ccch-2, cdd-1, atg-13, pmt-1, qars-1, Y50D4B.4, C07D8.6, Y39G8B.2, xpo-2, moag-4, pgph-3, eif-3.H, ndx-9, sams-4, epg-6, sip-1, dph-3, Y38F2AR.12, sgt-1, phip-1, pmk-1, lin-23, tag-296,
dnj-12, emb-8, gmps-1, gpd-4, clk-2, rpn-10, W04G5.4, vhp-1, Y116A8C.19, riok-3, T28B8.3, hsp-1, F35F10.1, sqv-4, mtm-1, F52B11.2, ZK1053.7, acsd-1, cdk-5, ifg-1, paf-2, got-1.2, dbt-1, pck-3, C45E5.1,
prmt-9, C05C10.2, pos-1, D2005.3, F52C12.6, C04E12.4, otpl-2, wah-1, gsr-1, arl-6, him-6, uev-1, sucl-1, vps-37, pph-5, F27D4.4, tth-1, F36A2.2, oma-2, obr-1, R05D3.8, ccch-5, dao-3, rpn-9, ssu-1,
C53H9.2, pgph-2, Y48E1C.2, tsn-1, C32E8.9, moe-3, mvk-1, hxk-2, metr-1, gad-3, Y60A9.3, rnr-2, mex-1, copd-1, K07C5.2, sod-1, prdx-2, ltah-1.1, C01G5.5, cdd-2, hsp-60, adal-1, prmt-1, anmt-1, hars-1,
C35D6.4, R102.4, ogdh-2, B0228.7, yars-1, ppfr-4, Y39G8B.1, moc-3, hadb-1, iars-2, pptr-2, nprt-1, rhi-1, riok-2, wnk-1, pkc-3, txt-11, hxk-3, cdc-48.2, pgm-2, sorf-1, cyld-1, pdxk-1, pnpt-1, mvb-12,
Y82E9BR.14, rps-3A, pgm-1, pab-2, exc-7, rack-1, C08F8.2, adk-1, mig-5, adah-1, hpo-11, hsp-110, pfkb-1.2, argn-1, mtrr-1, pfkb-1.1, ulp-2, cuc-1, png-1, prmt-5, nhr-22, ndab-1, sorf-2, sur-6, riok-1,
ZC443.1, tpi-1, nlt-1, gss-1, C17B7.5, rad-23, cha-1, nubp-1, dnj-19, pab-1, F15E6.6, ZK970.8, rme-6, txdc-17, gldc-1, dkf-2, sams-3, C04E12.5, cert-1, lhpp-1, rme-4, abcf-3, Y116A8C.20, tbc-8, tag-96,
unc-51, trpp-3, egl-1, ubr-4, cdc-42, fars-1, trxr-1, pgk-1, F08F8.7, crtc-1, smd-1, moc-6, K08E4.2, nmrk-1, ahcy-1, pck-2, pgph-1, pptr-1, obr-4, lgg-2, atg-3, dars-1, ima-1, hzl-1, djr-1.1,
hid-1, pacs-1, ubc-25, skpt-1, prx-1, ebax-1, lin-46, rps-18, aco-2, mdh-1, lgg-1, mex-6, prmt-7, sucl-2, kin-2, ubxn-2, Y48B6A.13, fbp-1, ndab-2, R06F6.8, aco-1, dgk-1, gcn-1, F46F11.1, F44A2.5,
anmt-2, sams-1, W02H5.8, dsh-2, Y54G11A.9, prx-6, mars-1, egl-4, pck-1, ced-4, dct-13, obr-3, fre-1, atg-4.1, pak-1, F53F1.3, ccch-1, hsp-70, gpd-3, gpi-1, atg-18, yars-2, gpa-7, F39B2.3, dcr-1,
C16A3.2, daf-8, pcm-1, daf-16, C56G3.2, sams-5, pef-1, ubl-5, math-33, moc-1, ZK1290.5, Y48G10A.1, cdk-14, hlb-1, wdr-4, asns-1, asns-2, rpia-1, F38C2.7, mut-7, sup-26, daf-41, Y105C5A.24, tut-1, ubc-14,
exc-15, djr-1.2, ceh-6, cdc-48.1, mex-5, Y54E10A.11, gpd-1, F11F1.1, obr-2, acly-1, bar-1, lip-1, anmt-3, gtbp-1, lin-65, mthf-1, prx-5, prdx-6, Y55F3AM.9, T05H10.1, tut-2, hxk-1, usp-5, gpd-2, etfb-1,
ogdh-1, acly-2, psme-4, tag-30
